hsa-miR-150-5p
Homo sapiens, ENCORI (starBase), predicted sites supported by Argonaute CLIP-seq

Targets (1909):
A4GALT, AAGAB, AAK1, AARS1, ABAT, ABCA2, ABCB8, ABHD10, ABHD12, ABHD14B, ABHD2, ABI2, ABLIM1, AC004223.3, AC011473.4, AC011511.4, AC013489.1, AC046185.1, AC068831.6, AC068946.2, AC091167.2, AC093884.1, AC107871.1, AC108488.2, AC132217.2,
ACADVL, ACBD3, ACER2, ACER3, ACKR3, ACO1, ACOX1, ACP1, ACSL4, ACTB, ACTR10, ACTR1B, ACVR1B, ACVR2A, ACVR2B, ADAM11, ADAM19, ADAMTS4, ADAT2, ADCY6, ADD1, ADGRG6, ADGRL1, ADIPOR2, ADRA2C,
ADSS2, AEBP2, AFF1, AFF4, AFP, AGAP2, AGO1, AGO4, AGPAT3, AGPAT5, AHCTF1, AIF1L, AK5, AKAP8, AKIRIN1, AKT1S1, AKT2, AL031708.1, AL135905.2, AL139011.2, AL139353.1, AL355312.5, AL358472.7, AL365205.1, AL391628.1,
ALCAM, ALDH1A2, ALDH6A1, ALMS1, AMMECR1, AMOT, AMOTL1, AMOTL2, ANGEL1, ANGPTL2, ANKFY1, ANKRD27, ANKRD52, ANKS6, ANXA2, AP001267.5, AP1M2, AP1S1, AP1S3, AP2M1, AP5B1, APBB2, APC, APEH, APOLD1,
APP, APPBP2, AQP3, ARF1, ARF3, ARF5, ARFGAP3, ARFGEF3, ARHGAP20, ARHGAP33, ARHGAP35, ARHGEF1, ARHGEF10L, ARHGEF2, ARID3B, ARIH2, ARL15, ARL2, ARL4C, ARL4D, ARL6IP1, ARL8A, ARMCX3, ARRB1, ARRDC4,
ASAP1, ATF3, ATF5, ATG9A, ATP11A, ATP11B, ATP13A3, ATP1A2, ATP2B1, ATP6AP1, ATP6V1D, ATP6V1H, ATP8B2, ATP9A, ATXN1L, ATXN2L, ATXN7, ATXN7L3, AZIN1, B3GALT6, B4GALNT1, B4GALT1, B4GALT5, B4GAT1, BACH1,
BACH2, BAHD1, BANF1, BAP1, BASP1, BAX, BBC3, BCL11A, BCL2L2-PABPN1, BCLAF3, BCR, BET1, BHLHE40, BHMT2, BICD1, BICRA, BLCAP, BLOC1S6, BLTP2, BMF, BMP7, BMPR2, BNIP1, BOD1, BORA,
BORCS6, BPNT2, BRAF, BRD1, BRD4, BRD9, BRF1, BRI3BP, BRWD1, BTBD10, BTF3, BTG2, BTN3A2, C11orf87, C18orf32, C19orf25, C1orf198, C1orf216, C2CD2L, C5orf24, C6orf120, C6orf89, CA12, CAB39, CACFD1,
CACNA2D1, CACUL1, CALCRL, CALM3, CALML4, CALU, CAMK2G, CAMKK2, CAMSAP1, CAMTA2, CANT1, CANX, CAPNS1, CAPZB, CARHSP1, CARM1, CARNS1, CASKIN2, CASP7, CASQ2, CAST, CASZ1, CBL, CBLB, CBLN2,
CBX2, CBX6, CBX7, CBX8, CBY1, CCDC117, CCDC25, CCDC47, CCDC6, CCDC88C, CCL5, CCN1, CCN2, CCNA2, CCND1, CCND2, CCNF, CCNJ, CCNT1, CCSAP, CD164, CD276, CD44, CD47, CD59,
CD63, CD70, CD83, CD93, CDC14B, CDC25A, CDC37L1, CDC42EP1, CDC42SE2, CDCA8, CDH13, CDH2, CDK16, CDK2, CDK5R1, CDK5R2, CDK9, CDKN1A, CDKN1B, CDKN2B, CDR2L, CDS2, CDV3, CEBPA, CELF1,
CELSR3, CENPF, CENPO, CEP350, CEP43, CEP68, CEP97, CERK, CERS5, CFD, CFL1, CGN, CHCHD1, CHCHD7, CHD2, CHD3, CHD5, CHD7, CHEK1, CHL1, CHML, CHMP2B, CHRNB2, CHST3, CHTF8,
CHURC1, CIAO1, CIPC, CIRBP, CKLF, CKLF-CMTM1, CKS1B, CLASP1, CLCN6, CLCN7, CLDN12, CLDN7, CLDND1, CLEC11A, CLOCK, CLPB, CLPTM1L, CMIP, CMTM4, CMTM6, CNBP, CNEP1R1, CNIH1, CNNM3, CNNM4,
CNOT6L, CNOT9, CNPPD1, CNTN2, CNTNAP1, COG4, COG8, COL1A1, COL5A1, COLGALT1, COPB2, COPS7A, COQ8A, CORO1C, COX19, COX20, CPD, CPLX2, CPNE8, CPSF2, CPSF4, CPSF7, CRAMP1, CRCP, CREB3L2,
CREB5, CREBZF, CRIM1, CRK, CRKL, CRTAP, CRTC3, CSF1, CSF3, CSNK1A1, CSNK1G1, CSNK1G2, CSRNP3, CSRP1, CTDSP1, CTDSP2, CTDSPL, CTH, CTNNB1, CTNNBIP1, CTSB, CTSL, CTTN, CTXN1, CUX1,
CX3CL1, CXADR, CXCL14, CYB561, CYB561A3, CYB5B, CYP20A1, CYP51A1, CYTH1, CYTH3, DAB2, DAG1, DAGLA, DBNL, DCAF12, DCAF16, DCAF6, DCAF8, DCAKD, DCLRE1B, DCN, DCP2, DCTD, DCTN2, DCTN4,
DDB1, DDIAS, DDOST, DDX17, DDX28, DDX42, DEDD, DEGS1, DENND11, DENND5B, DERPC, DET1, DGCR2, DHCR24, DHCR7, DHRS13, DHX33, DIAPH1, DIS3L, DIS3L2, DLAT, DLD, DLG2, DLGAP4, DLST,
DMTF1, DNAAF9, DNAJB1, DNAJB2, DNAJB6, DNAJC25-GNG10, DNAJC5, DNASE2, DNMBP, DOT1L, DPF2, DPP9, DRAM1, DST, DSTYK, DTD2, DTX4, DUSP1, DUSP16, DUSP18, DUSP3, DUSP4, DVL3, DYNC1H1, DYNC1LI2,
DYNLL2, E2F3, E2F7, EBP, EDA, EEF2K, EEIG1, EEIG2, EFHD2, EFNA1, EFNA5, EGLN2, EGR2, EGR3, EHD1, EHD3, EI24, EIF1AD, EIF2AK2, EIF3J, EIF4A2, EIF4B, EIF4E3, EIF4EBP2, EIF4G3,
EIF4H, EIF5, EIF5A, ELAPOR1, ELOA, ELOVL1, ELOVL6, EMC1, ENG, ENO2, ENSA, ENTPD6, ENTR1, ENTREP3, EP300, EPAS1, EPHX1, EPN1, EPN2, ERBB3, ERC1, ERLIN2, ERO1A, ESAM, ESRP2,
ESS2, ETF1, ETNK2, ETS2, ETV3, EXOC7, EXOC8, EXOSC3, EXTL3, EYA3, EYA4, EZH1, EZR, FADS1, FADS2, FAM111B, FAM131A, FAM168B, FAM171A1, FAM20B, FAM219A, FAM32A, FAM3C, FAM43A, FAM47E-STBD1,
FAM50A, FAM53C, FANCA, FAR1, FAT3, FBRS, FBXL14, FBXL19, FBXL5, FBXO10, FBXO28, FBXO41, FBXW11, FBXW8, FEN1, FGD1, FGF1, FGF2, FGFR1, FGFR3, FGFRL1, FHIP2B, FIGNL2, FKBP10, FKBP14,
FKRP, FLNA, FLT4, FN1, FNBP1, FNDC3B, FNTA, FOSL2, FOXF2, FOXJ3, FOXK1, FOXK2, FOXM1, FOXN3, FOXO1, FOXO3, FOXRED2, FRAT2, FRMD4A, FRMD6, FURIN, FUT1, FZD5, FZD6, FZD7,
G3BP2, GAA, GAB1, GABPB2, GAN, GAP43, GAPVD1, GART, GATAD1, GATAD2A, GATAD2B, GCC2, GCLM, GDAP1, GET4, GFPT1, GGA2, GIGYF1, GIGYF2, GINS1, GJB1, GJC1, GK5, GLB1L2, GLDN,
GLE1, GLIPR2, GLTP, GLYR1, GNAI3, GNAS, GNB3, GNG10, GNG12, GNG7, GNL3L, GNPDA1, GNPTAB, GOLPH3L, GOLT1B, GOSR1, GPATCH8, GPC4, GPCPD1, GPNMB, GPR107, GPR157, GPR161, GRB2, GREB1,
GRK3, GRN, GRSF1, GSE1, GSK3B, GSR, GSTCD, GSTK1, GSTM3, GTF2A1, GTF2E2, GTF3C4, GTPBP4, GTSE1, GUCD1, GUCY1B1, GXYLT1, GYS1, H1-0, H2AX, HACD3, HADH, HARS2, HAUS2, HAUS6,
HCFC1, HDAC7, HDGF, HEATR5A, HEG1, HERC3, HES1, HIC2, HIF1AN, HILPDA, HIPK1, HIPK2, HIPK3, HK2, HLF, HMGA1, HMGA2, HMGN4, HNF4A, HNRNPA1, HNRNPA3, HNRNPAB, HNRNPH1, HNRNPH2, HNRNPH3,
HNRNPK, HNRNPU, HNRNPUL1, HOMER1, HOXB13, HPCAL4, HPS5, HPSE, HS3ST2, HSD17B10, HSP90B1, HSPB8, HSPG2, HTD2, HUS1, HYAL2, IBA57, IBTK, ICA1, ICMT, ID4, IER2, IFFO1, IFFO2, IFI16,
IFNAR1, IGF2, IGF2BP1, IGF2BP2, IGFBP4, IGSF8, IHH, IL13RA1, IL1R1, IL6ST, ILK, IMPDH1, ING5, INHBB, INHBE, INKA2, INO80D, INO80E, INPP5A, INPP5B, INSR, INTS15, IP6K1, IPO11, IPO5,
IPO7, IPO9, IQCE, IQSEC1, IRAK1, IRAK2, IRAK4, IRF2BP2, IRGQ, IRS2, IRS4, IST1, ITGA10, ITGAV, ITGB3, ITPRIPL2, JARID2, JPH1, JPT2, JRK, KANSL3, KAT7, KATNBL1, KBTBD6, KCMF1,
KCNE4, KCNJ3, KCNN4, KCTD15, KCTD2, KCTD20, KCTD5, KDM3A, KDM6B, KDM7A, KHDC4, KHNYN, KIAA0513, KIAA1143, KIF11, KIF13A, KIF1A, KIF1B, KIF1C, KIF26A, KIF3A, KIF3B, KIRREL1, KITLG, KLC1,
KLF12, KLHDC3, KLHL12, KLHL15, KLHL21, KLHL24, KLHL5, KLHL6, KLK8, KMT2A, KMT2D, KMT5B, KPNA6, KRT8, KRT80, KXD1, L34079.1, LAPTM4B, LARP1, LARP4, LARP4B, LASP1, LDLR, LDLRAD4, LEMD2,
LEPROT, LETM1, LIFR, LIMD1, LIMD2, LIMK2, LIMS2, LIN28B, LIN52, LIPH, LIX1L, LLGL2, LMBRD1, LMO4, LMTK2, LONP2, LONRF2, LPCAT3, LPIN3, LPP, LRATD2, LRIG2, LRP11, LRPAP1, LRRC14,
LRRC20, LRRC45, LRRC57, LRRC58, LRRC8B, LRRFIP1, LSM14B, LSM3, LSM8, LSS, LTAP1, LTBP2, LUC7L3, LUZP1, LYRM2, MACROH2A1, MAFK, MAGI3, MAGT1, MAML1, MAN2A2, MANBAL, MANEAL, MAP1A, MAP1B,
MAP2K3, MAP3K11, MAP3K12, MAP3K20, MAP3K4, MAP3K9, MAP4, MAP4K4, MAPK14, MAPK1IP1L, MAPK9, MAPKAPK2, MAPKAPK3, MARCHF6, MARCHF7, MARK2, MARK3, MARS1, MASP1, MAX, MBD1, MBD6, MBNL1, MBOAT1, MBP,
MBTD1, MCAT, MCCC2, MCFD2, MCL1, MCM3, MCU, MDM4, MEAK7, MECOM, MECP2, MED14, MED19, MED22, MED28, MED29, MEF2C, MEGF9, MEPCE, MESD, MET, METAP1, METAP2, METTL2A, METTL2B,
MGA, MGAT1, MGLL, MGRN1, MICAL2, MICALL1, MID1IP1, MIDEAS, MIDN, MIEN1, MIGA1, MIMS1, MINPP1, MIS18A, MKRN2OS, MLEC, MLLT1, MLLT6, MMD, MMP14, MMP15, MMP24, MNT, MOB1A, MOCS1,
MPRIP, MPZL1, MRI1, MRPL12, MRPL36, MRPL4, MRPL49, MRPL57, MRPS18A, MRPS2, MRPS25, MRPS27, MRTO4, MSL1, MSN, MSRB3, MTA2, MTAP, MTCH2, MTCL2, MTFR1, MTG1, MTHFD2, MTHFSD, MTMR1,
MTMR12, MTMR3, MTMR9, MTR, MTSS2, MTURN, MTUS1, MUL1, MVB12B, MVP, MXD4, MXI1, MYADM, MYB, MYCN, MYH7, MYL9, MYLK, MYO18A, MYO1C, MYO6, MYPOP, MZB1, N4BP2L1, N4BP3,
NAAA, NAB1, NABP1, NABP2, NADK, NAGA, NALF2, NAP1L4, NAT14, NAT9, NAV2, NCAM1, NCAPD2, NCEH1, NCKIPSD, NCLN, NCOA3, NCOA7, NCR3LG1, NDC1, NDRG4, NDST1, NDUFA8, NDUFV1, NEBL,
NECAP2, NECTIN1, NECTIN2, NEDD4L, NEFL, NEK2, NEK8, NELFA, NEMP1, NENF, NET1, NF1, NF2, NFASC, NFAT5, NFATC2IP, NFE2L2, NFIB, NFIX, NGRN, NID1, NIPAL3, NIPSNAP1, NIPSNAP2, NISCH,
NKX3-2, NLGN2, NLK, NMNAT2, NOL6, NOLC1, NOP56, NOP58, NOTCH2, NOTCH3, NOVA2, NPLOC4, NPTX1, NPTXR, NR1D2, NR2C2AP, NR2F1, NR3C1, NR4A1, NRP1, NRXN3, NT5DC3, NT5E, NTMT1, NTN1,
NTRK2, NTSR1, NUDCD3, NUDT16, NUFIP2, NUP43, NUP50, NUP58, NUP98, NUTF2, NXF1, NXN, NXPE3, OAT, OLA1, ONECUT2, ORAI1, ORC6, OSBP, OTUD3, OTUD5, OTUD7B, OXCT1, OXNAD1, OXSM,
OXSR1, P3H3, PA2G4, PABPN1, PACC1, PACS1, PADI2, PAFAH1B2, PAIP2B, PALD1, PALM2AKAP2, PANK3, PAQR4, PARP12, PATZ1, PBXIP1, PCBD1, PCDH1, PCDH10, PCGF2, PCGF3, PCGF5, PCMTD2, PCNP, PCNX1,
PCSK7, PCTP, PCYOX1, PDAP1, PDCD4, PDE1C, PDE4D, PDE7A, PDF, PDGFRB, PDIA4, PDIA6, PDPK1, PDPR, PDXDC1, PDXK, PDZD8, PEA15, PEAK1, PECAM1, PEG10, PELI2, PERP, PEX10, PFAS,
PFKFB3, PFKM, PFN2, PGGT1B, PGK1, PGM1, PGM2L1, PGP, PGR, PHACTR4, PHB2, PHC2, PHC3, PHF1, PHF13, PHF2, PHF3, PHF6, PHLPP2, PI4KB, PID1, PIGM, PIGQ, PIK3C2A, PIK3CB,
PIK3R1, PIK3R3, PIKFYVE, PIM1, PIN1, PINK1, PIP5K1A, PISD, PITHD1, PITPNA, PITPNB, PKM, PKMYT1, PKNOX2, PLAG1, PLAGL2, PLAU, PLCXD1, PLEKHA1, PLEKHA2, PLEKHB2, PLEKHN1, PLOD3, PLP1, PLP2,
PLPP3, PLPP6, PLXNA1, PLXNA2, PLXNB2, PLXNC1, PLXND1, PMEPA1, PMP2, PNKD, PNMA6A, PNMA8A, PNMA8B, PNPLA7, PNPO, PODXL, POGK, POLDIP3, POLE, POLE3, POLL, POLR1A, POLR2D, POM121, POM121C,
POMT2, POPDC1, POU2AF1, POU2F1, PPARA, PPFIA1, PPFIA3, PPIP5K2, PPM1F, PPME1, PPP1R12B, PPP1R16B, PPP1R3B, PPP1R3C, PPP2CB, PPP2R1A, PPP2R5A, PPP4R1, PPP4R3A, PPT1, PRC1, PRCC, PREPL, PREX1, PRICKLE2,
PRIM1, PRKAA2, PRKAB1, PRKAB2, PRKACB, PRKAR1A, PRKCB, PRKDC, PROX1, PRPF38A, PRPS1, PRPS2, PRR12, PRR14L, PRRC2C, PRRG4, PRRT2, PRRT3, PRRX1, PRSS8, PRXL2A, PSENEN, PSKH1, PSMB3, PSMB6,
PSMD11, PSMD3, PSME3IP1, PTBP2, PTCH1, PTGES, PTGR3, PTK7, PTMS, PTP4A1, PTPA, PTPN12, PTPRB, PTPRH, PTPRJ, PUM1, PURA, PURB, PXMP4, PXN, PYCR2, PYCR3, PYGB, PYGO2, QKI,
QNG1, QSOX2, R3HCC1L, RAB11FIP1, RAB11FIP4, RAB11FIP5, RAB12, RAB29, RAB35, RAB3B, RAB3C, RAB4B-EGLN2, RAB5C, RAB6A, RAB9A, RACGAP1, RAD23A, RAD23B, RAD51AP1, RAF1, RALBP1, RALGAPB, RANBP10, RANBP6, RANBP9,
RAP2B, RAPH1, RASGEF1A, RASSF2, RAVER1, RB1, RBM12B, RBM23, RBM33, RBM4B, RBPMS2, RBSN, RCAN1, RCC2, RCSD1, REEP5, REL, REPIN1, RETREG1, RETREG3, REV3L, RFC1, RFFL, RFLNB, RFWD3,
RGS3, RGS5, RHBDD1, RHOBTB1, RHOC, RICTOR, RIF1, RLF, RMND5A, RNASEH1, RNASEH2C, RNF114, RNF121, RNF125, RNF146, RNF157, RNF215, RNF216, RNF220, RNF26, RNPEPL1, ROBO4, ROR1, RPL17-C18orf32, RPL23,
RPL32, RPL37, RPL7L1, RPN1, RPP14, RPS6KA2, RPS6KA4, RPSA, RPUSD1, RPUSD4, RRAGC, RRBP1, RREB1, RRM2, RRP15, RRP1B, RRP7A, RSL1D1, RSPH3, RSRP1, RTF1, RTF2, RTL10, RTL6, RUNX1T1,
RUSF1, RXRA, SAE1, SAMD10, SAMD4A, SAMD4B, SAMD8, SAP30BP, SAR1A, SAV1, SBK1, SBNO1, SC5D, SCAMP4, SCAMP5, SCARB2, SCD, SCD5, SCN8A, SCRT2, SDHA, SEC16A, SEC22C, SEC61A1, SEL1L,
SELENOI, SELENON, SEMA3B, SEMA3C, SEMA4B, SEMA4C, SEMA4D, SEMA6A, SENP3, SENP5, SEPHS2, SEPTIN2, SEPTIN8, SERBP1, SERINC1, SERPINE1, SERTAD2, SERTAD3, SESN2, SESN3, SET, SETD5, SETD7, SF3B3, SFXN2,
SFXN3, SFXN4, SGPL1, SGPP1, SGSH, SH2D3C, SH3BP2, SH3BP4, SH3BP5L, SH3PXD2A, SH3RF3, SHANK3, SHC1, SHCBP1, SIAE, SIAH2, SIK1, SIK2, SIK3, SIKE1, SIN3A, SIPA1L3, SIRAL2, SKAP2, SLAIN2,
SLC13A3, SLC16A10, SLC16A2, SLC16A3, SLC19A1, SLC1A3, SLC20A1, SLC20A2, SLC22A23, SLC25A13, SLC25A22, SLC25A30, SLC25A40, SLC25A44, SLC27A1, SLC27A4, SLC29A2, SLC2A1, SLC2A13, SLC2A14, SLC2A3, SLC30A10, SLC30A3, SLC31A1, SLC35B4,
SLC35D1, SLC35E1, SLC35F1, SLC36A1, SLC38A1, SLC38A12, SLC38A2, SLC38A7, SLC39A1, SLC39A14, SLC39A9, SLC44A1, SLC48A1, SLC4A10, SLC50A1, SLC61A1, SLC6A17, SLC6A9, SLC7A1, SLC7A11, SLC7A2, SLC7A5, SLC7A6, SLC9A2, SLCO3A1,
SMAD7, SMARCC1, SMARCD1, SMARCD2, SMC2, SMC3, SMCO4, SMCR8, SMG1, SMG6, SMG7, SMNDC1, SMOC1, SMUG1, SMURF1, SMURF2, SMYD5, SNAI1, SNAP23, SNCB, SNRK, SNTB2, SNX11, SNX27, SNX30,
SOD2, SOX2, SOX9, SP1, SPARC, SPATA2, SPCS2, SPINT1, SPINT2, SPOCK1, SPOCK2, SPOPL, SPR, SPRED1, SPRING1, SPRY4, SPTBN1, SPTLC2, SREBF1, SREBF2, SREK1, SREK1IP1, SRF, SRFBP1, SRRM2,
SRSF2, SRSF3, SSH1, SSR3, ST14, ST3GAL2, ST3GAL5, STARD7, STAT1, STAT3, STAT6, STBD1, STEAP3, STEEP1, STK11, STK24, STK35, STK38, STK38L, STK39, STK40, STMN3, STMN4, STOM, STRADA,
STX17, STX1B, STX3, STX6, SUCLG2, SUCO, SUFU, SUMO1, SUN1, SUN2, SUPT6H, SURF6, SUSD6, SV2B, SYMPK, SYNGR1, SYNGR2, SYNJ2BP, SYNPO2L, SYP, SYPL1, SYS1, SYT11, SYTL2, SYVN1,
SZRD1, TACO1, TAF5L, TAF8, TAGLN2, TANC2, TARS1, TAX1BP1, TBC1D12, TBC1D13, TBC1D14, TBC1D16, TBC1D20, TBC1D24, TBC1D32, TBC1D9B, TBR1, TCAF1, TCF3, TDG, TEAD1, TEAD3, TECPR1, TENT4A, TENT4B,
TENT5A, TENT5C, TERF2IP, TES, TET1, TET3, TEX19, TFAM, TFAP4, TGFA, TGFBR1, TGM2, TGOLN2, THOC5, THRA, TIMM10B, TIMM17B, TIMP2, TIMP3, TINAGL1, TLCD3B, TLE3, TLE4, TLE5, TM2D3,
TM7SF3, TM9SF3, TMA16, TMBIM6, TMCC3, TMED3, TMED5, TMED7, TMEM100, TMEM120A, TMEM120B, TMEM129, TMEM132A, TMEM178B, TMEM185A, TMEM192, TMEM245, TMEM250, TMEM41A, TMEM43, TMEM50A, TMEM9, TMOD3, TMPPE, TMT1A,
TMTC3, TMUB1, TMUB2, TMX3, TNIP1, TNPO1, TNPO2, TNPO3, TNRC6A, TNRC6B, TNS1, TOLLIP, TOMM20, TOMM6, TOMM70, TOPBP1, TP53, TP53INP1, TP53INP2, TPM2, TPM3, TPM4, TPRG1L, TRAF2, TRAK1,
TRAM2, TRAPPC10, TRAPPC3, TRAPPC4, TRIB1, TRIB2, TRIM11, TRIM25, TRIM3, TRIM56, TRIM65, TRIM68, TRIM71, TRIM8, TRIQK, TRMT10B, TRPS1, TSC22D3, TSC22D4, TSG101, TSN, TSPAN14, TSPAN4, TSPAN7, TSPAN9,
TSR1, TSSC4, TTC8, TTL, TTPAL, TTYH3, TUB, TUBGCP5, TULP4, TUSC2, TXNIP, TYW2, U2AF1, U2SURP, UAP1L1, UBAC2, UBE2D3, UBE2G2, UBE2H, UBE2I, UBE2N, UBE2R2, UBE2Z, UBE4B, UBFD1,
UBL3, UBN2, UBTD2, UBTF, UBXN2B, UBXN7, UCP2, UNC13B, UNC45B, UNKL, UPF1, UQCR11, USO1, USP1, USP12, USP14, USP31, USP36, USP40, USP9X, UTP3, VAMP2, VAMP4, VANGL1, VASH1,
VAT1, VDAC3, VEGFA, VEZF1, VKORC1L1, VMA12, VMAC, VMP1, VPS26B, VPS35L, VPS36, VPS37B, VPS4A, VTA1, VTI1A, VTI1B, WAC, WASF3, WBP2, WDFY1, WDR1, WDR11, WDR17, WDR26, WDR36,
WDR45B, WDR5, WDR73, WEE1, WIPF1, WIPF2, WTAP, WWP1, XBP1, XIAP, XPNPEP3, XPO4, XPO7, XRCC3, XRCC5, XYLT2, YKT6, YOD1, YPEL2, YRDC, YWHAB, YWHAG, YWHAZ, YY1AP1, ZBED10P,
ZBTB18, ZBTB21, ZBTB33, ZBTB39, ZBTB4, ZBTB40, ZBTB47, ZBTB6, ZBTB7A, ZBTB7B, ZC3H12C, ZC3H7B, ZCCHC14, ZCCHC17, ZCCHC24, ZCCHC3, ZDHHC17, ZDHHC18, ZDHHC3, ZEB1, ZFAND3, ZFP14, ZFP91, ZFX, ZFYVE21,
ZFYVE9, ZHX2, ZHX3, ZIC5, ZKSCAN1, ZKSCAN8, ZMAT2, ZMIZ1, ZMIZ2, ZMYM4, ZMYND8, ZNF106, ZNF107, ZNF146, ZNF148, ZNF207, ZNF212, ZNF276, ZNF317, ZNF320, ZNF322, ZNF326, ZNF331, ZNF33A, ZNF33B,
ZNF343, ZNF37A, ZNF398, ZNF436, ZNF445, ZNF45, ZNF48, ZNF480, ZNF496, ZNF502, ZNF512, ZNF514, ZNF562, ZNF568, ZNF587, ZNF609, ZNF618, ZNF619, ZNF620, ZNF621, ZNF655, ZNF697, ZNF711, ZNF714, ZNF74,
ZNF768, ZNF772, ZNF775, ZNF791, ZNF805, ZSWIM1, ZSWIM6, ZYG11A, ZYX
